Organism: Saccharomyces cerevisiae S288C
Source: Gene Ontology annotations
Aspect: biological process
Evidence codes: IBA biological aspect of ancestor; IEA electronic annotation; IGI genetic interaction

Genes annotated directly (6):
- SCS22 (phospholipid metabolism-regulating protein SCS22): involved in, IGI with IST2 PMID:23237950; IGI with SCS2 PMID:23237950; IGI with TCB3 PMID:23237950; IGI with TCB2 PMID:23237950; 2 more
- SCS2 (phosphatidylinositol-binding protein SCS2): involved in, IGI with IST2 PMID:23237950; IGI with TCB3 PMID:23237950; IGI with TCB2 PMID:23237950; IGI with TCB1 PMID:23237950; 2 more
- TCB1 (tricalbin): involved in, IGI with IST2 PMID:23237950; IGI with SCS2 PMID:23237950; IGI with TCB3 PMID:23237950; IGI with TCB2 PMID:23237950; 3 more
- IST2 (Ist2p): involved in, IGI with SCS2 PMID:23237950; IGI with TCB3 PMID:23237950; IGI with TCB2 PMID:23237950; IGI with TCB1 PMID:23237950; 1 more
- TCB2 (tricalbin): involved in, IGI with IST2 PMID:23237950; IGI with SCS2 PMID:23237950; IGI with TCB3 PMID:23237950; IGI with TCB1 PMID:23237950; 3 more
- TCB3 (Tcb3p): involved in, IGI with IST2 PMID:23237950; IGI with SCS2 PMID:23237950; IGI with TCB2 PMID:23237950; IGI with TCB1 PMID:23237950; 2 more

Further genes annotated to more specific terms (4):
- ICE2 (Ice2p)
- UFE1 (Ufe1p)
- CDC48 (AAA family ATPase CDC48)
- SEY1 (dynamin-like GTPase SEY1)

GO term: endoplasmic reticulum membrane organization
A process that is carried out at the cellular level which results in the assembly, arrangement of constituent parts, or disassembly of an endoplasmic reticulum membrane.
Identifier: GO:0090158
Synonyms: endoplasmic reticulum membrane organisation
Parent terms: is a membrane organization; part of endoplasmic reticulum organization
Child terms with annotated genes: endoplasmic reticulum membrane fusion (3); endoplasmic reticulum membrane biogenesis (1)
